GO term: glycerophosphocholine cholinephosphodiesterase activity
Species: Homo sapiens
Database: Gene Ontology annotations
Description: Catalysis of the reaction: sn-glycero-3-phosphocholine + H2O = choline phosphate + glycerol + H+.
Identifier: GO:0047390
Parent terms: is a phosphoric diester hydrolase activity
Aspect: molecular function
Evidence codes: EXP inferred from experiment; IBA biological aspect of ancestor; IDA direct assay; IEA electronic annotation

Genes annotated directly (1):
- ENPP6 (ectonucleotide pyrophosphatase/phosphodiesterase 6): enables, EXP PMID:15788404; IDA PMID:15788404; IEA; IBA
